Set: Glycerol
Organism: Homo sapiens
Source: Harmonizome dataset HMDB Metabolites of Enzymes
Set type: metabolite
Association: protein-metabolite associations by manual literature curation
Measurement: association by literature curation
A triol with a structure of propane substituted at positions 1, 2 and 3 by hydroxy groups. (Chemical Entities of Biological Interest Ontology, CHEBI_17754)
Link: http://www.hmdb.ca/metabolites/HMDB00131

Genes (42):
- AKR1A1 (aldo-keto reductase family 1 member A1)
- ABHD6 (abhydrolase domain containing 6, acylglycerol lipase)
- ADH1C (alcohol dehydrogenase 1C (class I), gamma polypeptide)
- CPT1B (carnitine palmitoyltransferase 1B)
- ADH5 (alcohol dehydrogenase 5 (class III), chi polypeptide)
- AKR1B1 (aldo-keto reductase family 1 member B)
- ENPP6 (ectonucleotide pyrophosphatase/phosphodiesterase 6)
- ANXA3 (annexin A3)
- LCT (lactase)
- AKR1B10 (aldo-keto reductase family 1 member B10)
- LPL (lipoprotein lipase)
- GSTP1 (glutathione S-transferase pi 1)
- GK2 (glycerol kinase 2)
- LIPE (lipase E, hormone sensitive type)
- HPGDS (hematopoietic prostaglandin D synthase)
- CPT2 (carnitine palmitoyltransferase 2)
- GLB1 (galactosidase beta 1)
- ADH1B (alcohol dehydrogenase 1B (class I), beta polypeptide)
- NAGA (alpha-N-acetylgalactosaminidase)
- MGLL (monoglyceride lipase)
- PAEP (progestagen associated endometrial protein)
- CYP2E1 (cytochrome P450 family 2 subfamily E member 1)
- GK3 (glycerol kinase 3)
- ITPR1 (inositol 1,4,5-trisphosphate receptor type 1)
- GK (glycerol kinase)
- PAPSS1 (3'-phosphoadenosine 5'-phosphosulfate synthase 1)
- CPT1A (carnitine palmitoyltransferase 1A)
- ABHD12 (abhydrolase domain containing 12, lysophospholipase)
- ADH6 (alcohol dehydrogenase 6 (class V))
- TRDMT1 (tRNA aspartic acid methyltransferase 1)
- GYPB (glycophorin B (MNS blood group))
- ADH1A (alcohol dehydrogenase 1A (class I), alpha polypeptide)
- ABCB1 (ATP binding cassette subfamily B member 1)
- ISYNA1 (inositol-3-phosphate synthase 1)
- GK5 (glycerol kinase 5)
- TGFBR2 (transforming growth factor beta receptor 2)
- PLA2G2E (phospholipase A2 group IIE)
- GDPD2 (glycerophosphodiester phosphodiesterase domain containing 2)
- ARF1 (ARF GTPase 1)
- GLA (galactosidase alpha)
- ADH7 (alcohol dehydrogenase 7 (class IV), mu or sigma polypeptide)
- CRLS1 (cardiolipin synthase 1)
